Vitreoretinopathy
Homo sapiens, PanelApp Australia gene panels (green: diagnostic grade; amber: borderline; red: low evidence)

This is a consensus panel between VCGS and RMH. Consider using the broader Retinal Disorders superpanel when ophthalmological findings are not specific for this sub-group of disorders, particularly in individuals early in the diagnostic trajectory or where additional features are present.

Parent terms: is a Ophthalmological disorders

Genes on the panel (20):
- KIF11 (kinesin family member 11): green, (monoallelic; Microcephaly with or without chorioretinopathy, lymphedema, or mental retardation, MIM# 152950) PMID:22284827
- KCNJ13 (potassium inwardly rectifying channel subfamily J member 13): amber, (both monoallelic and biallelic; Snowflake vitreoretinal degeneration, MIM# 193230) PMID:18179896 PMID:23255580
- COL18A1 (collagen type XVIII alpha 1 chain): green, (biallelic; Knobloch syndrome, type 1, MIM# 267750) PMID:27259167 PMID:25456301
- CTNNA1 (catenin alpha 1): green, (monoallelic; Familial exudative vitreoretinopathy) PMID:33497368
- LRP5 (LDL receptor related protein 5): green, (both monoallelic and biallelic; Exudative vitreoretinopathy 4, MIM# 601813)
- LRP6 (LDL receptor related protein 6): amber, (monoallelic; Exudative vitreoretinopathy 8, MIM#	621268) PMID:34896607
- JAG1 (jagged canonical Notch ligand 1): amber, (monoallelic; Familial exudative vitreoretinopathy) PMID:31273345
- NR2E3 (nuclear receptor subfamily 2 group E member 3): green, (biallelic; Enhanced S-cone syndrome, MIM# 268100) PMID:10655056 PMID:11071390
- RS1 (retinoschisin 1): green, (x-linked; Retinoschisis MONDO:0004579) PMID:20301401 PMID:25999676
- BEST1 (bestrophin 1): green, (monoallelic; Vitreoretinochoroidopathy, MIM# 193220)
- COL9A3 (collagen type IX alpha 3 chain): amber, (monoallelic; Peripheral vitreoretinal degeneration and retinal detachment, AD) PMID:33633367
- FZD4 (frizzled class receptor 4): green, (monoallelic; Exudative vitreoretinopathy 1, MIM# 133780) PMID:21097938 PMID:33302760
- NDP (norrin cystine knot growth factor NDP): green, (x-linked; Exudative vitreoretinopathy 2, X-linked, MIM# 305390; Norrie disease, MIM# 310600)
- CTNNB1 (catenin beta 1): green, (monoallelic; Exudative vitreoretinopathy 7, MIM# 617572; Neurodevelopmental disorder with spastic diplegia and visual defects, MIM# 615075) PMID:28575650 PMID:33350591
- VCAN (versican): green, (monoallelic; Wagner syndrome 1, MIM# 143200) PMID:16877430 PMID:22739342
- ATOH7 (atonal bHLH transcription factor 7): green, (biallelic; Persistent hyperplastic primary vitreous, autosomal recessive, MIM# 221900; microphthalmia) PMID:22068589 PMID:22645276
- ZNF408 (zinc finger protein 408): green, (monoallelic; Exudative vitreoretinopathy 6, MIM# 616468) PMID:23716654 PMID:32530348
- CAPN5 (calpain 5): green, (monoallelic; Vitreoretinopathy, neovascular inflammatory, MIM# 193235) PMID:23055945 PMID:32274441
- TSPAN12 (tetraspanin 12): green, (monoallelic; Exudative vitreoretinopathy 5, MIM# 613310) PMID:20159111 PMID:20159112
- P3H2 (prolyl 3-hydroxylase 2): green, (biallelic; Myopia, high, with cataract and vitreoretinal degeneration MIM#614292) PMID:21885030 PMID:24172257
